sialate O-acetylesterase activity
Pseudomonas aeruginosa PAO1, Gene Ontology annotations

Catalysis of the reaction: N-acetyl-O-acetylneuraminate (free or glycosidically bound) + H2O = N-acetylneuraminate + acetate.

Identifier: GO:0001681
Parent terms: is a acetylesterase activity
Aspect: molecular function
Evidence codes: IBA biological aspect of ancestor; IEA electronic annotation

Genes annotated directly (1):
- PA1874 (hypothetical protein): enables, IEA; IBA
